Highly expressed in iPSC fibroblast
Rattus norvegicus, miEAA, Cellular miRNAome Highly expressed mature

microRNAs (9):
- rno-miR-10a-5p
- rno-miR-148a-3p
- rno-miR-191a-5p
- rno-miR-21-5p
- rno-miR-22-3p
- rno-miR-27a-3p
- rno-miR-92a-3p
- rno-miR-92b-3p
- rno-miR-99b-5p
